Organism: Bos taurus
Source: Gene Ontology annotations
Aspect: biological process
Evidence codes: IEA electronic annotation

Genes annotated directly: involved in, IEA (9):
SPSB1, RPIA, PGLS, SHPK, RBKS, RPE, G6PD, TALDO1, PGD

Further genes annotated to more specific terms (1):
TKT

GO term: pentose-phosphate shunt
The metabolic process in which glucose-6-phosphate is oxidized to form carbon dioxide (CO2) and ribulose 5-phosphate, coupled to reduction of NADP+ to NADPH; ribulose 5-P then enters a series of reactions that can yield biosynthetic precursors (ribose-5-phosphate and erythrose-4-phosphate) and glycolytic intermediates (fructose-6-phosphate and glyceraldehyde-3-phosphate).
Identifier: GO:0006098
Synonyms: hexose monophosphate pathway; pentose phosphate pathway; pentose phosphate shunt; pentose-phosphate pathway
Parent terms: is a NADPH regeneration; is a glucose 6-phosphate metabolic process
Child terms with annotated genes: pentose-phosphate shunt, oxidative branch (4); pentose-phosphate shunt, non-oxidative branch (4)
